Set: Arthritis Symptoms
Species: Homo sapiens
Database: Harmonizome dataset DisGeNET Gene-Disease Associations
Link: https://www.disgenet.org/browser/0/1/0/C0741237
Set type: disease
Association: gene-disease associations curated from genetic association studies
Measurement: genetic association by data aggregation from genome-wide association and other genetic association studies

Genes (8):
- CCL2 (C-C motif chemokine ligand 2)
- NFIL3 (nuclear factor, interleukin 3 regulated)
- HFE (homeostatic iron regulator)
- TNF (tumor necrosis factor)
- ASF1A (anti-silencing function 1A histone chaperone)
- RPS19 (ribosomal protein S19)
- KLKB1 (kallikrein B1)
- NCOA5 (nuclear receptor coactivator 5)
